Organism: Mus musculus
Source: Gene Ontology annotations
Aspect: biological process
Evidence codes: IEA electronic annotation; IMP mutant phenotype; ISO sequence orthology

Genes annotated directly (2):
- Il17d (interleukin 17D): involved in, IEA; ISO
- Hspa9 (heat shock protein family A (Hsp70) member 9): involved in, IMP PMID:21123823

Further genes annotated to more specific terms (124):
- Adipoq (adiponectin, C1Q and collagen domain containing)
- Anxa1 (annexin A1)
- Apcs (amyloid P component, serum)
- Ascl2 (achaete-scute family bHLH transcription factor 2)
- Bcl6 (B cell leukemia/lymphoma 6)
- Bmp4 (bone morphogenetic protein 4)
- C1qc (complement component 1, q subcomponent, C chain)
- Calca (calcitonin/calcitonin-related polypeptide, alpha)
- Cartpt (CART prepropeptide)
- Cbfb (core binding factor beta)
- Ccl3 (C-C motif chemokine ligand 3)
- Cd44 (CD44 antigen)
- Cd69 (CD69 antigen)
- Cd74 (CD74 antigen (invariant polypeptide of major histocompatibility complex, class II antigen-associated))
- Cdk6 (cyclin dependent kinase 6)
- Cdkn2a (cyclin dependent kinase inhibitor 2A)
- Ceacam1 (CEA cell adhesion molecule 1)
- Cldn18 (claudin 18)
- Clec12a (C-type lectin domain family 12, member a)
- Clec2d (C-type lectin domain family 2, member d)
- Clec2g (C-type lectin domain family 2, member g)
- Clec2i (C-type lectin domain family 2, member i)
- Ctla4 (cytotoxic T-lymphocyte-associated protein 4)
- Ctnnb1 (catenin beta 1)
- Cul4a (cullin 4A)
- Dtx1 (deltex 1, E3 ubiquitin ligase)
- Erbb2 (erb-b2 receptor tyrosine kinase 2)
- Erfe (erythroferrone)
- Fbn1 (fibrillin 1)
- Fbxo7 (F-box protein 7)
- Fbxw7 (F-box and WD-40 domain protein 7)
- Fgl2 (fibrinogen-like protein 2)
- Flt3 (FMS-like tyrosine kinase 3)
- Foxj1 (forkhead box J1)
- Foxp3 (forkhead box P3)
- Fstl3 (follistatin-like 3)
- Gata2 (GATA binding protein 2)
- Gli3 (GLI-Kruppel family member GLI3)
- Gpr137 (G protein-coupled receptor 137)
- Gpr137b (G protein-coupled receptor 137B)
- Gpr55 (G protein-coupled receptor 55)
- Gpr68 (G protein-coupled receptor 68)
- Hlx (H2.0-like homeobox)
- Hmgb1 (high mobility group box 1)
- Hmgb3 (high mobility group box 3)
- Hoxa7 (homeobox A7)
- Hspb1 (heat shock protein family B (small) member 1)
- Id2 (inhibitor of DNA binding 2)
- Ifnb1 (interferon beta 1, fibroblast)
- Ifng (interferon gamma)
- Ihh (Indian hedgehog)
- Il2 (interleukin 2)
- Il4 (interleukin 4)
- Il4ra (interleukin 4 receptor, alpha)
- Inpp4b (inositol polyphosphate-4-phosphatase, type II)
- Inpp5d (inositol polyphosphate-5-phosphatase D)
- Irf1 (interferon regulatory factor 1)
- Irgm1 (immunity-related GTPase family M member 1)
- Jak3 (Janus kinase 3)
- Lag3 (lymphocyte-activation gene 3)
- Lgals1 (lectin, galactose binding, soluble 1)
- Lilrb4a (leukocyte immunoglobulin-like receptor, subfamily B, member 4A)
- Loxl3 (lysyl oxidase-like 3)
- Lrrc17 (leucine rich repeat containing 17)
- Ltf (lactotransferrin)
- Lyn (Lyn proto-oncogene, Src family tyrosine kinase)
- Mafb (MAF bZIP transcription factor B)
- Mdk (midkine)
- Myc (Myc proto-oncogene, bHLH transcription factor)
- Nf1 (neurofibromin 1)
- Nfkbid (nuclear factor of kappa light polypeptide gene enhancer in B cells inhibitor, delta)
- Nme1 (NME/NM23 nucleoside diphosphate kinase 1)
- Nrarp (Notch-regulated ankyrin repeat protein)
- Pf4 (platelet factor 4)
- Pglyrp1 (peptidoglycan recognition protein 1)
- Pglyrp2 (peptidoglycan recognition protein 2)
- Pglyrp3 (peptidoglycan recognition protein 3)
- Pglyrp4 (peptidoglycan recognition protein 4)
- Pias3 (protein inhibitor of activated STAT 3)
- Pik3r1 (phosphoinositide-3-kinase regulatory subunit 1)
- Pilrb1 (paired immunoglobin-like type 2 receptor beta 1)
- Prdm16 (PR domain containing 16)
- Prdx2 (peroxiredoxin 2)
- Ptpn2 (protein tyrosine phosphatase, non-receptor type 2)
- Qki (quaking, KH domain containing RNA binding)
- Rab44 (RAB44, member RAS oncogene family)
- Rag2 (recombination activating gene 2)
- Rara (retinoic acid receptor, alpha)
- Rc3h1 (RING CCCH (C3H) domains 1)
- Rc3h2 (ring finger and CCCH-type zinc finger domains 2)
- Runx1 (runt related transcription factor 1)
- Runx3 (runt related transcription factor 3)
- Sfrp1 (secreted frizzled-related protein 1)
- Shh (sonic hedgehog signaling molecule)
- Slc4a2 (solute carrier family 4 (anion exchanger), member 2)
- Smad7 (SMAD family member 7)
- Socs1 (suppressor of cytokine signaling 1)
- Socs5 (suppressor of cytokine signaling 5)
- Stac2 (SH3 and cysteine rich domain 2)
- Stat5a (signal transducer and activator of transcription 5A)
- Taok3 (TAO kinase 3)
- Tbx21 (T-box 21)
- Tcta (T cell leukemia translocation altered gene)
- Thoc5 (THO complex 5)
- Tjp2 (tight junction protein 2)
- Tmem131l (transmembrane 131 like)
- Tmem176a (transmembrane protein 176A)
- Tmem176b (transmembrane protein 176B)
- Tmem178 (transmembrane protein 178)
- Tnfaip6 (tumor necrosis factor alpha induced protein 6)
- Tnfrsf11b (tumor necrosis factor receptor superfamily, member 11b (osteoprotegerin))
- Tnfsf18 (tumor necrosis factor (ligand) superfamily, member 18)
- Tnfsf4 (tumor necrosis factor (ligand) superfamily, member 4)
- Tob2 (transducer of ERBB2, 2)
- Trib1 (tribbles pseudokinase 1)
- Tsc22d1 (TSC22 domain family, member 1)
- Ubash3b (ubiquitin associated and SH3 domain containing, B)
- Zbtb46 (zinc finger and BTB domain containing 46)
- Zbtb7b (zinc finger and BTB domain containing 7B)
- Zc3h12a (zinc finger CCCH type containing 12A)
- Zc3h8 (zinc finger CCCH type containing 8)
- Zfp35 (zinc finger protein 35)
- Zfp608 (zinc finger protein 608)
- Zfpm1 (zinc finger protein, multitype 1)

GO term: negative regulation of hemopoiesis
Any process that stops, prevents or reduces the frequency, rate or extent of hemopoiesis.
Identifier: GO:1903707
Synonyms: down regulation of blood cell biosynthesis; down regulation of blood cell formation; down regulation of haemopoiesis; down regulation of hematopoiesis; down regulation of hemopoiesis; down-regulation of blood cell biosynthesis
Parent terms: is a negative regulation of immune system process; is a negative regulation of cell development; is a negative regulation of multicellular organismal process; is a regulation of hemopoiesis
Regulates: negatively regulates hemopoiesis
Child terms with annotated genes: negative regulation of hematopoietic stem cell proliferation (2); negative regulation of leukocyte differentiation (122)
